Organism: Rattus norvegicus
Source: Alliance of Genome Resources disease annotations
Evidence codes: IEA electronic annotation

Associated genes (2):
- Pycr2 (pyrroline-5-carboxylate reductase 2): implicated via orthology, IEA based on pycr1a (Dre)
- Pycr1 (pyrroline-5-carboxylate reductase 1): implicated via orthology, IEA based on PYCR1 (Hsa), pycr1a (Dre)

Disease: autosomal recessive cutis laxa type IIB
A cutis laxa characterized by progeroid features that has material basis in homozygous or compound heterozygous mutation in the PYCR1 gene on chromosome 17q25.3.
Identifier: DOID:0070137
Synonyms: ARCL2B; ARCL2, progeroid type; autosomal recessive cutis laxa type 2B; cutis laxa with progeroid features
Parent terms: is a autosomal recessive cutis laxa type II classic type
